Organism: Homo sapiens
Source: Probes & Drugs

Targets (5):
- CHRM1 (cholinergic receptor muscarinic 1): biochemical pActivity 6.01
- CHRM2 (cholinergic receptor muscarinic 2): biochemical pActivity 6.01
- CHRM3 (cholinergic receptor muscarinic 3): biochemical pActivity 6.01
- CHRM4 (cholinergic receptor muscarinic 4): biochemical pActivity 6.01
- CHRM5 (cholinergic receptor muscarinic 5): biochemical pActivity 6.01

Compound: PD188003
